Organism: Candida albicans SC5314
Source: Gene Ontology annotations
Aspect: molecular function
Evidence codes: IBA biological aspect of ancestor; IDA direct assay; IEA electronic annotation

Genes annotated directly (3):
- CAALFM_CR07910CA (DNA-dependent ATPase): enables, IEA; IBA
- FUN30: enables, IDA PMID:36896644
- CAALFM_C103360WA (chromatin-remodeling ATPase): enables, IBA

Genes annotated directly: enables, IEA (12):
CAALFM_C107340WA CAALFM_C200350WA CAALFM_C204500WA CAALFM_C301310WA CAALFM_C301790CA CAALFM_C400460CA INO80 ISW2 RAD16 RAD54 RDH54 SWR1

Further genes annotated to more specific terms (6):
CAALFM_C204770WA CAALFM_C204780WA CAALFM_C504640CA CAALFM_C601850WA SNF2 STH1

GO term: ATP-dependent chromatin remodeler activity
An activity, driven by ATP hydrolysis, that modulates the contacts between histones and DNA, resulting in a change in chromosome architecture within the nucleosomal array, leading to chromatin remodeling.
Identifier: GO:0140658
Synonyms: ATP hydrolysis-dependent chromatin remodeler activity; ATP-dependent chromatin remodeller activity; ATPase-dependent chromatin remodeler activity
Parent terms: is a ATP-dependent activity, acting on DNA
Child terms with annotated genes: ATP-dependent histone chaperone activity (4); histone octamer slider activity (6)
